microRNA set: GAGGAUG
Species: Mus musculus
Database: miEAA, miRBase Seed family mature

microRNAs (1):
- mmu-miR-6924-5p
